Organism: Mus musculus
Source: Enrichr library MGI Mammalian Phenotype Level 4 2024
Set type: genes associated with a phenotype
Resource: http://www.informatics.jax.org/

Genes (27):
- Abcb1b (ATP-binding cassette, sub-family B member 1B)
- Birc3 (baculoviral IAP repeat-containing 3)
- Cd1d1 (CD1d1 antigen)
- Cd40 (CD40 antigen)
- Cd81 (CD81 antigen)
- Ch25h (cholesterol 25-hydroxylase)
- Dlk1 (delta like non-canonical Notch ligand 1)
- Esr1 (estrogen receptor 1 (alpha))
- Fas (Fas cell surface death receptor)
- Fcgr2b (Fc receptor, IgG, low affinity IIb)
- Ifit2 (interferon-induced protein with tetratricopeptide repeats 2)
- Ighm (immunoglobulin heavy constant mu)
- Il13ra1 (interleukin 13 receptor, alpha 1)
- Lck (lck proto-oncogene, Src family tyrosine kinase)
- Lgals2 (lectin, galactose-binding, soluble 2)
- MBL1P
- Pdcd1 (programmed cell death 1)
- Pip4k2c (phosphatidylinositol-5-phosphate 4-kinase, type II, gamma)
- Pld4 (phospholipase D family member 4)
- Ptpn22 (protein tyrosine phosphatase, non-receptor type 22 (lymphoid))
- Rgs13 (regulator of G-protein signaling 13)
- Samsn1 (SAM domain, SH3 domain and nuclear localization signals, 1)
- Sh2b2 (SH2B adaptor protein 2)
- Tnfrsf21 (tumor necrosis factor receptor superfamily, member 21)
- Tnip1 (TNFAIP3 interacting protein 1)
- Tyrobp (TYRO protein tyrosine kinase binding protein)
- Zc3h12a (zinc finger CCCH type containing 12A)

Set: Increased IgG3 Level MP:0008502
